# Salvage pyrimidine deoxyribonucleotides

Organism: Mus musculus
Source: PANTHER Pathway, Enrichment Map gene sets
Note: members projected from human orthologs

Genes (3):
Adat2 Cda Tk1

Identifier: P02774
